# CRX (cone-rod homeobox)

Organism: Homo sapiens
Source: ChEA3 tissue library, ovary
Content: genes co-expressed with the factor in samples of this tissue

Co-expressed genes (300):
C5AR2 EBPL PRSS40A RNFT2 PABPC1P13 NMUR1 RP11-529H20.3 FKBP4P7 DUX4L34 ASS1P4 TSPY5P RP11-1166P10.6 MTCYBP11 ARL2BPP3 IGSF21 OR11Q1P PSMC1P6 ABC7-481722F1.1 RABEPKP1 OR4K3 ABCD1P4 WDR31 RP11-349A22.2 OR5L1 KCNK16
RP11-638L3.4 MTCO1P54 GS1-388B5.4 RP1-20N18.4 DNM1P30 OR8A2P PES1P1 RP11-440I14.4 SPMIP9 IPPKP1 RCC2P5 RP11-497J7.2 RP11-96L14.8 NEU2 TMEM74B LMAN1L RPS4XP4 KLK2 RP11-475I24.7 RP11-74E24.2 RP11-528A10.1 RP11-545A16.3 OR6N1 AC079781.8 KRT19P3
ERICH4 ANKRD54P1 RP11-30M20.1 LRIT2 CACNG2 RP11-640N20.6 RP4-614C10.5 OPN1MW ACP7 CHRNA3 RP11-298C3.2 AC017104.4 AC125238.3 RBPMS2P1 RP11-434I12.5 BNIP3P20 EIF4BP8 RP11-261C10.7 AC004899.3 LPAR5 NOTO TRIM56 RP11-12M9.3 PPP1R26P4 FTLP10
TNR RP11-356O24.1 FBXO48 NARS1P2 MOGAT3 ARHGAP36 RP11-820K3.2 RPL26P19 CCNB3P1 RP5-988G15.1 RP11-402P6.9 RP11-109P14.2 EIF4A2P5 IL40 AC000077.2 CTD-2550O8.7 FCER2 MICOS10-NBL1 GRIN1 RP11-167N4.5 TSGA10IP CD300LG RP11-345J4.3 PLN SLC25A1P3
CUL1P1 ZNF677 IGKV1D-12 GS1-590J6.2 H2BC16P MAPK8IP2 TUBBP6 CDCP2 ZKSCAN7 FAM186B TPT1P12 RP11-347C12.3 UBE2QL1 RP11-73M18.11 RP11-292B8.2 PSAT1P4 CEACAMP11 ADH5P3 OR1F12P RP11-10D7.5 BRINP1 HSDL1 AC020983.5 AMZ2P1 TRGV9
AL353662.1 RPGR MRPL9P1 RP11-552J9.14 MAPK14 LARP1BP2 NACA2 PCGF6 PPARGC1B RPL19P20 UNGP3 CTRB2 PPP6R1 RP11-76E16.2 CH17-125A10.1 HSFX2 ABC7-42418200C9.1 TMBIM7P PROKR1 SHH ALG1L2 OR4A21P POLR2J4 HOXC4 AC090283.3
AC068491.3 FAM222A RAD54L2 RWDD4P1 LTO1 NANOGP7 YBX1P4 RP4-791K14.2 CDH26 CTD-2542C24.2 CEACAM22P MGC2752 TAAR8 RP11-307A17.2 RPL7P22 ZBTB4 HSPB9 FAM24A DNAAF6 AC136289.1 OR8B3 INKA2 ST8SIA3 SEPTIN7P2 SVOP
RAG2 BRD7P6 PRR9 LYPLA2P2 FAM234A DLGAP4 PRAMENP RAB5B RBM8B NLK TPRN PKD2 RNF113B ZNF788P HRH2 RP11-128B16.5 RP11-56P9.10 AUH RP11-644F5.15 SLC25A44 HAND2 CNPY4 CCL15 FEZ1 RPL5P1
DDX3P3 TLR7 ADGRF2P ZNF554 PPFIBP2 LRRC74BNL RP11-402L1.12 PLA2G7 RP1-296G17.3 SMIM31 ZGPAT CEACAM19 RP11-542C16.2 ZSWIM7 FMN1 RP11-56P9.8 HSPA8P5 RP11-164C12.1 OR9G9 DMAC2L HEYL CERKL CALCOCO2 SYBU RP3-359N14.1
ARMC3 ST3GAL1P1 EPHA6 RP11-390K5.1 RP3-382I10.3 ARID5A RP11-434D2.9 LRRC37A5P KCTD19 CH17-60O17.7 RP11-86K22.1 TMEM231 BMP2KL TRIM26 CA8 IGSF1 RAB15 REG4 IGKV2OR22-4 AC068044.1 CTB-60B18.23 DAGLA C22orf15 FOXA1 SHOX
RP11-214N16.2 TVP23C CATIP AC064836.3 DISC1 RPH3A OR4F16 OR4F29 GTF2IP11 PDE10A ARPIN BLACE LGI1 CAMK2B ETV7 ZNF716 KRT18P16 RP11-730A19.5 AC002985.3 KCNK6 GARIN5A CTA-351J1.1 RP11-277B15.1 FRMD3 PRUNE1P1
AGAP13P FAM221A NANOG BRICD5 RP11-798K23.3 GAPDHP62 ABC13-47488600E17.1 A4GALT MTND3P2 METRNL TCEANC2 RAD51D RSBN1L RP11-34P1.1 FAM74A4 ZNF485 AL354828.2 SNTG1 GABRB3 PLA2G5 GP2 STAP2 RPL34P26 ZNF793 FAM163A
